# regulation of response to DNA integrity checkpoint signaling

Organism: Rattus norvegicus
Source: Gene Ontology annotations
Aspect: biological process
Evidence codes: ISO sequence orthology

Any process that modulates the frequency, rate or extent of response to DNA integrity checkpoint signaling.

Genes annotated directly (1):
- Rbm14 (RNA binding motif protein 14): acts upstream of or within, ISO

Further genes annotated to more specific terms (1):
- Tigar (TP53 induced glycolysis regulatory phosphatase)

Identifier: GO:1902151
Synonyms: regulation of DNA integrity checkpoint effector process; regulation of response to signal involved in DNA integrity checkpoint
Parent terms: is a regulation of response to cell cycle checkpoint signaling
Regulates: regulates response to DNA integrity checkpoint signaling
Child terms with annotated genes: regulation of response to DNA damage checkpoint signaling (1)
